# Dicer1

Organism: Mus musculus
Source: miEAA, miRTarBase mature

microRNAs (6):
mmu-miR-5126 mmu-miR-124-5p mmu-miR-466q mmu-miR-181a-5p mmu-miR-541-5p mmu-miR-136-5p
